Organism: Rattus norvegicus
Source: Gene Ontology annotations
Aspect: biological process
Evidence codes: ISO sequence orthology

Genes annotated directly (1):
- Flna (filamin A): involved in, ISO

Further genes annotated to more specific terms (116):
- Arhgap6 (Rho GTPase activating protein 6)
- Fermt2 (FERM domain containing kindlin 2)
- Kiss1r (KISS1 receptor)
- Nox4 (NADPH oxidase 4)
- Arhgef10 (Rho guanine nucleotide exchange factor 10)
- Arhgef18 (Rho/Rac guanine nucleotide exchange factor 18)
- Ptger4 (prostaglandin E receptor 4)
- Mir21 (microRNA 21)
- Pik3r2 (phosphoinositide-3-kinase regulatory subunit 2)
- Id1 (inhibitor of DNA binding 1)
- Mkks (MKKS centrosomal shuttling protein)
- Cfl1 (cofilin 1)
- Prkcq (protein kinase C, theta)
- Sh3pxd2b (SH3 and PX domains 2B)
- Itgb1bp1 (integrin subunit beta 1 binding protein 1)
- Cx3cl1 (C-X3-C motif chemokine ligand 1)
- Fhod3 (formin homology 2 domain containing 3)
- Dbn1 (drebrin 1)
- Evl (Enah/Vasp-like)
- Mtss1 (MTSS I-BAR domain containing 1)
- Rgcc (regulator of cell cycle)
- Tgfb3 (transforming growth factor, beta 3)
- Tacstd2 (tumor-associated calcium signal transducer 2)
- Tjp1 (tight junction protein 1)
- Pfn1 (profilin 1)
- Swap70 (switching B-cell complex subunit SWAP70)
- Ccn2 (cellular communication network factor 2)
- Clasp1 (cytoplasmic linker associated protein 1)
- Pak1 (p21 (RAC1) activated kinase 1)
- Shank3 (SH3 and multiple ankyrin repeat domains 3)
- Wnt4 (Wnt family member 4)
- Coro2b (coronin 2B)
- Pfn2 (profilin 2)
- F11r (F11 receptor)
- Tacr1 (tachykinin receptor 1)
- Ttc8 (tetratricopeptide repeat domain 8)
- Rapgef3 (Rap guanine nucleotide exchange factor 3)
- Apoa1 (apolipoprotein A1)
- Braf (B-Raf proto-oncogene, serine/threonine kinase)
- Dlc1 (DLC1 Rho GTPase activating protein)
- Pxn (paxillin)
- Bbs4 (Bardet-Biedl syndrome 4)
- Sorbs3 (sorbin and SH3 domain containing 3)
- Sdc4 (syndecan 4)
- Frmd7 (FERM domain containing 7)
- Tmsb15b2 (thymosin beta 15B2)
- Nf2 (NF2, moesin-ezrin-radixin like (MERLIN) tumor suppressor)
- Rhoa (ras homolog family member A)
- Lima1 (LIM domain and actin binding 1)
- Abl1 (ABL proto-oncogene 1, non-receptor tyrosine kinase)
- Shank1 (SH3 and multiple ankyrin repeat domains 1)
- Rac1 (Rac family small GTPase 1)
- Actg1 (actin, gamma 1)
- Synpo2l (synaptopodin 2-like)
- Lpar1 (lysophosphatidic acid receptor 1)
- ENSRNOG00000068258
- Rhoc (ras homolog family member C)
- Prkn (parkin RBR E3 ubiquitin protein ligase)
- Serpinf2 (serpin family F member 2)
- Arhgap28 (Rho GTPase activating protein 28)
- Phldb2 (pleckstrin homology-like domain, family B, member 2)
- Oaz3 (ornithine decarboxylase antizyme 3)
- Ppfia1 (PPFI scaffold protein A1)
- Limk1 (LIM domain kinase 1)
- Rhpn2 (rhophilin, Rho GTPase binding protein 2)
- Clasp2 (cytoplasmic linker associated protein 2)
- Mtor (mechanistic target of rapamycin kinase)
- Epha1 (Eph receptor A1)
- Synpo (synaptopodin)
- Arap1 (ArfGAP with RhoGAP domain, ankyrin repeat and PH domain 1)
- Inpp5k (inositol polyphosphate-5-phosphatase K)
- Tac1 (tachykinin, precursor 1)
- Cd47 (Cd47 molecule)
- Ppm1e (protein phosphatase, Mg2+/Mn2+ dependent, 1E)
- Mir20a (microRNA 20a)
- Map3k1 (mitogen-activated protein kinase kinase kinase 1)
- Wasf2 (WASP family member 2)
- Tmeff2 (transmembrane protein with EGF-like and two follistatin-like domains 2)
- Rab40b (Rab40b, member RAS oncogene family)
- Mir138-1 (microRNA 138-1)
- Mir138-2 (microRNA 138-2)
- Alms1 (ALMS1, centrosome and basal body associated protein)
- Pik3r1 (phosphoinositide-3-kinase regulatory subunit 1)
- Tpm1 (tropomyosin 1)
- Ppm1f (protein phosphatase, Mg2+/Mn2+ dependent, 1F)
- Asap3 (ArfGAP with SH3 domain, ankyrin repeat and PH domain 3)
- Pfn3 (profilin 3)
- Vil1 (villin 1)
- Bag4 (BAG cochaperone 4)
- Synpo2 (synaptopodin 2)
- Pdlim4 (PDZ and LIM domain 4)
- S100a10 (S100 calcium binding protein A10)
- Mk1 (Mk1 protein)
- Limch1 (LIM and calponin homology domains 1)
- Ppp1r9a (protein phosphatase 1, regulatory subunit 9A)
- Cdc42 (cell division cycle 42)
- Rhpn1 (rhophilin, Rho GTPase binding protein 1)
- Pak2 (p21 (RAC1) activated kinase 2)
- Carmil1 (capping protein regulator and myosin 1 linker 1)
- Ccdc88a (coiled-coil and HOOK domain protein 88A)
- Actg1l1 (actin, gamma 1 like 1)
- Rock2 (Rho-associated coiled-coil containing protein kinase 2)
- Tsc1 (TSC complex subunit 1)
- Tesk1 (testis associated actin remodelling kinase 1)
- Smad3 (SMAD family member 3)
- LOC102551431 (profilin-2-like)
- Nrp1 (neuropilin 1)
- Arhgef10l (Rho guanine nucleotide exchange factor 10 like)
- Myoc (myocilin)
- S1pr1 (sphingosine-1-phosphate receptor 1)
- Gpr65 (G-protein coupled receptor 65)
- Plek (pleckstrin)
- Tgfbr1 (transforming growth factor, beta receptor 1)
- Fhod1 (formin homology 2 domain containing 1)
- Cgnl1 (cingulin-like 1)
- Was (WASP actin nucleation promoting factor)

GO term: regulation of actin filament bundle assembly
Any process that modulates the frequency, rate or extent of the assembly of actin filament bundles.
Identifier: GO:0032231
Synonyms: regulation of actin cable assembly
Parent terms: is a regulation of cellular component biogenesis; is a regulation of actin filament organization
Regulates: regulates actin filament bundle assembly
Child terms with annotated genes: negative regulation of actin filament bundle assembly (40); positive regulation of actin filament bundle assembly (70); regulation of stress fiber assembly (101)
